Organism: Bos taurus
Source: Gene Ontology annotations
Aspect: molecular function
Evidence codes: IBA biological aspect of ancestor; IEA electronic annotation; ISS sequence or structural similarity

Genes annotated directly (4):
- ENSA (endosulfine alpha): enables, IBA
- LOC112445950 (cAMP-regulated phosphoprotein 19): enables, IBA
- ARPP19 (cAMP regulated phosphoprotein 19): enables, IBA
- PTN (pleiotrophin): enables, ISS

Genes annotated directly: enables, IEA (23):
PPP1R14A CRY2 PPP1R17 PPP1R26 CIP2A PPP1R14B E1B7I6 YWHAB PPP4R4 LOC783497 RCAN1 PHACTR3 HSP90B1 PPP1R1A PPP1R2C A0A3Q1M8X6 LMTK2 PHACTR1 MGAT5 PPP1R14C PPP1R14D TIPRL PHACTR2

Genes annotated directly: enables, IEA; IBA (4):
- LOC132343038
- PPP1R1B
- PPP1R2
- PPP1R1C

Further genes annotated to more specific terms (5):
- PPP1R8
- A0AAA9TT39
- A0AAA9RVQ9
- TPRN (taperin)
- PABIR2 (PABIR family member 2)

GO term: protein phosphatase inhibitor activity
Binds to and stops, prevents or reduces the activity of a protein phosphatase.
Identifier: GO:0004864
Synonyms: phosphoprotein phosphatase inhibitor activity
Parent terms: is a phosphatase inhibitor activity; is a protein phosphatase regulator activity
Child terms with annotated genes: protein serine/threonine phosphatase inhibitor activity (10)
